# CD40 receptor binding

Organism: Rattus norvegicus
Source: Gene Ontology annotations
Aspect: molecular function
Evidence codes: IEA electronic annotation; IPI physical interaction; ISO sequence orthology; ISS sequence or structural similarity

Binding to CD40, a receptor found on the surface of all B-lymphocytes.

Genes annotated directly (2):
- Cd40lg (CD40 ligand): enables, IPI with RGD:1604657 PMID:18262271; ISS; ISO
- Traf2 (Tnf receptor-associated factor 2): enables, IEA; ISO

Identifier: GO:0005174
Parent terms: is a tumor necrosis factor receptor superfamily binding
